Elongated superior cerebellar peduncle
Homo sapiens, Human Phenotype Ontology gene annotations

Increased length of the superior cerebellar peduncle.

Identifier: HP:0011933
Synonyms: Long cerebellar peduncle; Long cerebellar peduncles
Parent terms: is a Abnormal superior cerebellar peduncle morphology

Genes with this phenotype in their diseases (10):
- AHI1 (Abelson helper integration site 1): Joubert syndrome 3 (OMIM:608629)
- CSPP1 (centrosome and spindle pole associated protein 1): Joubert syndrome with Jeune asphyxiating thoracic dystrophy (ORPHA:397715, frequent)
- TMEM67 (transmembrane protein 67): Joubert syndrome 6 (OMIM:610688)
- TMEM216 (transmembrane protein 216): Joubert syndrome 2 (OMIM:608091)
- NPHP1 (nephrocystin 1): Joubert syndrome with renal defect (OMIM:609583)
- ARL3 (ARF like GTPase 3): Joubert syndrome 35 (OMIM:618161, 4/4)
- CLCN3 (Cl-/H+ antiporter 3): neurodevelopmental disorder with hypotonia and brain abnormalities (OMIM:619512, 1/10)
- INPP5E (inositol polyphosphate-5-phosphatase E): Joubert syndrome 1 (OMIM:213300)
- LAMA1 (laminin subunit alpha 1): Ataxia-intellectual disability-oculomotor apraxia-cerebellar cysts syndrome (ORPHA:370022, frequent)
- KIAA0586 (KIAA0586): Joubert syndrome with Jeune asphyxiating thoracic dystrophy (ORPHA:397715, frequent)

Genes in whose patients this phenotype was looked for and not seen (1):
- CSPP1 : Joubert syndrome 21 (OMIM:615636, 0/10)
